Relations of Homo sapiens NUDT6 in MSigDB transcription factor motif sets, through Pathway Commons

NUDT6 has its expression controlled by ELK1; POU2F1.